Disease: autosomal recessive congenital ichthyosis 2
Species: Xenopus tropicalis
Database: Alliance of Genome Resources disease annotations
Description: An autosomal recessive congenital ichthyosis characterized by fine scales on the scalp, face, trunk and limbs, marked palmoplantar hyperlinearity, hyperkeratosis, acanthosis, mild hypergranulosis and thickened stratum corneum that has material basis in homozygous or compound heterozygous mutation in the ALOX12B gene on chromosome 17p13.
Identifier: DOID:0060710
Synonyms: ALOX12B-RELATED CONDITION; ARCI2; COLLODION BABY, SELF-HEALING; ichthyosiform erythroderma, BROCQ congenital, nonbullous form; NCIE1; Nonbullous congenital ichthyosiform erythroderma 1
Parent terms: is a autosomal recessive congenital ichthyosis
Evidence codes: IEA electronic annotation

Associated genes (4):
- alox15b (arachidonate 15-lipoxygenase, type B): implicated via orthology, IEA based on ALOX12B (Hsa)
- LOC116408939 (hydroperoxide isomerase ALOXE3-like): implicated via orthology, IEA based on ALOX12B (Hsa)
- LOC100494678 (arachidonate 15-lipoxygenase B): implicated via orthology, IEA based on ALOX12B (Hsa)
- alox12b (arachidonate 12-lipoxygenase, 12R type): implicated via orthology, IEA based on ALOX12B (Hsa)
